Organism: Sus scrofa
Source: Gene Ontology annotations
Aspect: biological process
Evidence codes: IEA electronic annotation

Genes annotated directly (1):
- MESP1 (mesoderm posterior bHLH transcription factor 1): involved in, IEA

Further genes annotated to more specific terms (5):
NODAL, SHH, SMAD2, SMO, TAF10

GO term: lateral mesoderm development
The process whose specific outcome is the progression of the lateral mesoderm over time, from its formation to the mature structure.
Identifier: GO:0048368
Synonyms: lateral plate mesoderm development
Parent terms: is a mesoderm development; is a mesenchyme development
Child terms with annotated genes: determination of left/right asymmetry in lateral mesoderm (4); lateral mesoderm morphogenesis (1)
